# Dendritic Cell Sarcoma, Follicular

Organism: Homo sapiens
Source: Enrichr library DisGeNET
Set type: genes associated with a disease
Resource: https://www.disgenet.org

Genes (10):
BRAF, CLDN1, CMD1B, CXCL13, EGFR, LAG3, NFKB1, NRAS, SLC2A1, TGFA
